Gene list: Cholesterol Binding (GO:0015485)
Species: Homo sapiens
Database: Enrichr library GO Molecular Function 2026
Set type: genes annotated to a Gene Ontology molecular function
Resource: http://www.geneontology.org/

Genes (57):
- SULT2B1 (sulfotransferase family 2B member 1)
- OSBPL7 (oxysterol binding protein like 7)
- APOD (apolipoprotein D)
- OSBPL1A (oxysterol binding protein like 1A)
- CETP (cholesteryl ester transfer protein)
- MINAR2 (membrane integral NOTCH2 associated receptor 2)
- STAR (steroidogenic acute regulatory protein)
- NPC2 (NPC intracellular cholesterol transporter 2)
- OSBP2 (oxysterol binding protein 2)
- OSBPL10 (oxysterol binding protein like 10)
- APOA2 (apolipoprotein A2)
- ABCG1 (ATP binding cassette subfamily G member 1)
- NPC1 (NPC intracellular cholesterol transporter 1)
- OSBPL2 (oxysterol binding protein like 2)
- STARD3NL (STARD3 N-terminal like)
- APOA1 (apolipoprotein A1)
- SMO (smoothened, frizzled class receptor)
- SOAT1 (sterol O-acyltransferase 1)
- ANXA6 (annexin A6)
- APOC3 (apolipoprotein C3)
- OSBPL3 (oxysterol binding protein like 3)
- ERLIN2 (ER lipid raft associated 2)
- SCARB2 (scavenger receptor class B member 2)
- OSBPL8 (oxysterol binding protein like 8)
- PMP2 (peripheral myelin protein 2)
- STING1 (stimulator of interferon response cGAMP interactor 1)
- TMEM97 (transmembrane protein 97)
- NPC1L1 (NPC1 like intracellular cholesterol transporter 1)
- OSBPL6 (oxysterol binding protein like 6)
- NINJ2 (ninjurin 2)
- SOAT2 (sterol O-acyltransferase 2)
- CAV1 (caveolin 1)
- SIDT1 (SID1 transmembrane family member 1)
- SYP (synaptophysin)
- PIKFYVE (phosphoinositide kinase, FYVE-type zinc finger containing)
- NR1H3 (nuclear receptor subfamily 1 group H member 3)
- PROM2 (prominin 2)
- ABCA1 (ATP binding cassette subfamily A member 1)
- GRAMD1A (GRAM domain containing 1A)
- TSPO (translocator protein)
- GPR155 (G protein-coupled receptor 155)
- STARD5 (StAR related lipid transfer domain containing 5)
- APOF (apolipoprotein F)
- STARD3 (StAR related lipid transfer domain containing 3)
- GRAMD1B (GRAM domain containing 1B)
- VDAC1 (voltage dependent anion channel 1)
- SCP2 (sterol carrier protein 2)
- GRAMD1C (GRAM domain containing 1C)
- OSBPL5 (oxysterol binding protein like 5)
- TSPO2 (translocator protein 2)
- STARD4 (StAR related lipid transfer domain containing 4)
- VDAC2 (voltage dependent anion channel 2)
- NFE2L1 (NFE2 like bZIP transcription factor 1)
- PTCH1 (patched 1)
- SLC38A9 (solute carrier family 38 member 9)
- ERLIN1 (ER lipid raft associated 1)
- CD81 (CD81 molecule)
